Organism: Homo sapiens
Source: Harmonizome dataset DISEASES Text-mining Gene-Disease Association Evidence Scores
Set type: disease
Association: gene-disease associations from automated text-mining of biomedical literature
Measurement: association by text-mining

Genes (202):
S100G, IGHV1-2, SST, MSH2, MSH6, MUC2, MLH1, KRT7, KRT20, MEN1, GAST, CDX2, MUC6, TRPV6, MUC5B, MUC1, KRAS, EPHA10, NRAS, TP53, EPHA8, HRAS, PMS2, MSH3, EPHA3,
GRPR, FSCN1, CD3E, MIR192, EPHA6, FSCN3, FSCN2, ZNF135, S100A14, MANEAL, MANEA, CALB1, CEMIP, MUTYH, CPS1, TGFBR2, SEC63, MIR217, SLC2A5, MCRIP2, KHK, XAGE1B, RAD17, EPHB6, SSPN,
EPHB1, EPHA5, ANGPTL7, PODXL, SLC34A1, PABPC1, HAT1, OCM2, PHF12, OCM, CTNNB1, PTH, CDH1, NMB, EPHA7, SMAD4, S100A4, CD72, TRPV5, IFITM1, POLK, ACVR2A, GRP, PDPN, GC,
AGR2, EPHA1, PIK3CA, PTGS2, CD34, SLC25A13, PIGR, EPHB3, NAA10, EFNA5, AIM2, RFC2, LRBA, CHFR, TRAC, ENO2, KIT, EBAG9, SMPD2, BIRC7, SMUG1, SIL1, MIB1, DPYD, CCND1,
UMPS, CEACAM8, LRPAP1, KRT17, BAX, RNASE1, ABCG8, TFF2, PPY, SDF4, EPHB2, CCKAR, EPHB4, DACH1, PTEN, MKI67, TXNL4B, HMX1, S100A6, CD79A, VDR, MUC4, BTC, CTTN, FKBP1A,
CD22, SLC29A1, RNASEL, S100P, CA3, RRM2, CDKN1B, ANO1, IHH, MIR221, IGF2, WRN, RNASE2, TFF1, FBN2, VHL, NONO, IFNA21, GCG, MSLN, MGP, AXIN2, ZEB2, CA8, NOTCH3,
CTSB, NOTCH4, IFNA17, ODC1, CFD, CASP7, ALPG, ALPP, ALPL, SHH, CELA1, CDKN2A, CELA3B, NF1, ITGAE, SLC18A2, AREG, RUNX3, FTH1, FTL, CSN1S1, SPARC, NR0B1, MMUT, CBLIF,
TCF3, SOX9, NEUROD1, TFPI, CD7, BECN1, FGD1, UGT1A6, SOX2, MNX1, CCK, KMT2A, CA9, GNAS, RNASEH2A, UGT1A1, F2, PDGFRA, IDH2, FUS, CALCA, AMH, CD40, CREB1, IDH1,
CA1, CYP2E1

Gene set: small intestine cancer
An intestinal cancer that is located_in the small intestine. (Human Disease Ontology, DOID_10154)
